Compound: WAY-628616
Species: Homo sapiens
Database: Probes & Drugs

Targets (10):
- ALOX12 (arachidonate 12-lipoxygenase, 12S type): biochemical pActivity 5.35
- CAWG_05553: cellular pActivity 5.31
- FFP: biochemical pActivity 4.45
- HSF1 (heat shock transcription factor 1): cellular pActivity 4.13
- L3MBTL1 (L3MBTL histone methyl-lysine binding protein 1): biochemical pActivity 5.05
- LMNA (lamin A/C): biochemical pActivity 6.05
- PPP1CA (protein phosphatase 1 catalytic subunit alpha): biochemical pActivity 5.63
- RORC (RAR related orphan receptor C): biochemical pActivity 5.72
- TGR: biochemical pActivity 6.1
- TP53 (tumor protein p53): biochemical pActivity 4.7
